Organism: Arabidopsis thaliana
Source: Gene Ontology annotations
Aspect: molecular function
Evidence codes: IDA direct assay; IEA electronic annotation; IMP mutant phenotype

Genes annotated directly (9):
- AGO1 (Stabilizer of iron transporter SufD / Polynucleotidyl transferase): enables, IDA PMID:16081530
- AGO2 (Argonaute family protein): enables, IDA PMID:21305057
- AGO4 (Argonaute family protein): enables, IMP PMID:16998468; IDA PMID:20173091; IDA PMID:36746605
- AGO6 (Argonaute family protein): enables, IDA PMID:20173091
- AGO9 (Argonaute family protein): enables, IDA PMID:20173091
- CCR1: enables, IDA PMID:31812689; IEA
- GR-RBP2 (glycine-rich RNA-binding protein 2): enables, IDA PMID:31812689; IEA
- GRP4 (glycine-rich RNA-binding protein 4): enables, IDA PMID:31812689; IEA
- GRP7 (cold, circadian rhythm, and rna binding 2): enables, IDA PMID:31812689; IEA

GO term: siRNA binding
Binding to a small interfering RNA, a 21-23 nucleotide RNA that is processed from double stranded RNA (dsRNA) by an RNAse enzyme.
Identifier: GO:0035197
Synonyms: small interfering RNA binding
Parent terms: is a regulatory RNA binding
